# RNA 2',3'-cyclic 3'-phosphodiesterase activity

Organism: Escherichia coli K-12
Source: Gene Ontology annotations
Aspect: molecular function
Evidence codes: EXP inferred from experiment; IBA biological aspect of ancestor; IDA direct assay; IEA electronic annotation

Catalysis the reaction: a 3'-end 2',3'-cyclophospho-ribonucleotide-RNA + H2O = a 3'-end 2'-phospho-ribonucleotide-RNA + H+.

Genes annotated directly (1):
- thpR (RNA 2',3'-cyclic phosphodiesterase): enables, EXP PMID:25239919; IDA PMID:8940112; IEA; IBA

Identifier: GO:0008664
Parent terms: is a phosphoric diester hydrolase activity
